hemoglobin H disease
Homo sapiens, GenCC gene-disease validity submissions

Identifier: MONDO:0013512

Genes (2):
- HBA2 (hemoglobin subunit alpha 2): supportive (autosomal recessive, Orphanet)
- HBA1 (hemoglobin subunit alpha 1): supportive (autosomal recessive, Orphanet)
